Organism: Arabidopsis thaliana
Source: Gene Ontology annotations
Aspect: biological process
Evidence codes: IMP mutant phenotype

Genes annotated directly (1):
- GFA2 (gametophytic factor 2): acts upstream of or within, IMP PMID:12215516

GO term: nuclear membrane fusion
The joining of 2 or more lipid bilayer membranes that surround the nucleus.
Identifier: GO:0000740
Parent terms: is a nuclear membrane organization; is a organelle membrane fusion
